Organism: Rattus norvegicus
Source: Gene Ontology annotations
Aspect: biological process
Evidence codes: IBA biological aspect of ancestor; IDA direct assay; IEA electronic annotation; ISO sequence orthology; ISS sequence or structural similarity; TAS traceable author statement

Genes annotated directly (11):
- Wdr91 (WD repeat domain 91): involved in, IEA; ISS; IBA; ISO
- Ptpn23 (protein tyrosine phosphatase, non-receptor type 23): involved in, IBA; ISO
- Snx16 (sorting nexin 16): involved in, IDA PMID:12813048; IBA; IEA; ISO
- Becn1 (beclin 1): involved in, ISS; IEA; ISO
- Dmxl2 (Dmx-like 2): involved in, IBA
- Ankrd27 (ankyrin repeat domain 27): acts upstream of or within, ISO
- Dmxl1 (Dmx-like 1): involved in, IBA
- Pik3c3 (phosphatidylinositol 3-kinase, catalytic subunit type 3): involved in, ISS; IEA; ISO
- Flna (filamin A): acts upstream of or within, ISO
- Fhip1b (FHF complex subunit HOOK interacting protein 1B): involved in, ISS; IBA; ISO
- Hap1 (huntingtin-associated protein 1): involved in, TAS PMID:12021262

Genes annotated directly: involved in, IEA; ISO (5):
- Atg14 (autophagy related 14)
- Hook3 (hook microtubule-tethering protein 3)
- Lmtk2 (lemur tyrosine kinase 2)
- Pik3r4 (phosphoinositide-3-kinase, regulatory subunit 4)
- Snf8 (SNF8 subunit of ESCRT-II)

Genes annotated directly: involved in, ISO (8):
- Hook1 (hook microtubule-tethering protein 1)
- Hook2 (hook microtubule-tethering protein 2)
- Kif16b (kinesin family member 16B)
- Rab5a (RAB5A, member RAS oncogene family)
- Rab5al1 (Rab5a, member RAS oncogene family-like 1)
- Rilp (Rab interacting lysosomal protein)
- Stx8 (syntaxin 8)
- Washc1 (WASH complex subunit 1)

Genes annotated directly: involved in, ISS; ISO (4):
Aktip Emp2 Rab7a Wdr81

GO term: early endosome to late endosome transport
The directed movement of substances, in membrane-bounded vesicles, from the early sorting endosomes to the late sorting endosomes.
Identifier: GO:0045022
Parent terms: is a vesicle-mediated transport between endosomal compartments
